GO term: positive regulation of isotype switching to IgA isotypes
Species: Gallus gallus
Database: Gene Ontology annotations
Description: Any process that activates or increases the frequency, rate or extent of isotype switching to IgA isotypes.
Identifier: GO:0048298
Synonyms: positive regulation of class switch recombination to IgA isotypes; positive regulation of class switching to IgA isotypes; positive regulation of isotype switch recombination to IgA isotypes; up regulation of isotype switching to IgA isotypes; up-regulation of isotype switching to IgA isotypes; upregulation of isotype switching to IgA isotypes
Parent terms: is a positive regulation of isotype switching; is a regulation of isotype switching to IgA isotypes
Regulates: positively regulates isotype switching to IgA isotypes
Aspect: biological process
Evidence codes: IEA electronic annotation

Genes annotated directly (2):
- MSH2 (mutS homolog 2): involved in, IEA
- PMS2 (PMS1 homolog 2, mismatch repair system component): involved in, IEA
